positive regulation of immune response
Bos taurus, Gene Ontology annotations

Any process that activates or increases the frequency, rate or extent of the immune response, the immunological reaction of an organism to an immunogenic stimulus.

Identifier: GO:0050778
Synonyms: up regulation of immune response; up-regulation of immune response; upregulation of immune response
Parent terms: is a positive regulation of immune system process; is a positive regulation of response to stimulus; is a regulation of immune response
Regulates: positively regulates immune response
Child terms with annotated genes: activation of immune response (197); positive regulation of adaptive immune response (71); positive regulation of type 2 immune response (7); positive regulation of immune response to tumor cell (6); positive regulation of inflammatory response to antigenic stimulus (3); positive regulation of humoral immune response (7); positive regulation of mast cell activation involved in immune response (1); positive regulation of eosinophil degranulation (1); positive regulation of neutrophil degranulation (2); positive regulation of memory T cell differentiation (3); positive regulation of innate immune response (171); positive regulation of T-helper cell differentiation (7); positive regulation of antigen receptor-mediated signaling pathway (14); positive regulation of Fc receptor mediated stimulatory signaling pathway (3); positive regulation of plasma cell differentiation (2); positive regulation of T cell activation via T cell receptor contact with antigen bound to MHC molecule on antigen presenting cell (2)
Aspect: biological process
Further genes annotated only to more specific terms: 356
Evidence codes: IBA biological aspect of ancestor; IEA electronic annotation

Genes annotated directly: involved in, IBA (11):
A0A3Q1LT19, BOLA-DRB3, BOLA-DRB2, BOLA-DQA2, BOLA-DQB1, F1MUR8, IL15, G5E5T5, B2M, RSAD2, BOLA-DOA

Genes annotated directly: involved in, IEA (7):
CD86, FADD, IFNL3, LGALS9, LOC101902055, LOC112441453, PTPRJ
